Organism: Homo sapiens
Source: miEAA, GO Annotations indirect mature

microRNAs (8):
hsa-miR-1-3p, hsa-miR-124-3p, hsa-miR-17-5p, hsa-miR-183-5p, hsa-miR-19b-3p, hsa-miR-331-3p, hsa-miR-615-3p, hsa-miR-92a-3p

microRNA set: peptidyl-lysine glutarylation (GO:0106227)
